Organism: Homo sapiens
Source: Harmonizome dataset GeneSigDB Published Gene Signatures
Set type: PubMedID
Association: gene-PubMedID associations by PubMedID of publication reporting gene signature
Measurement: association by data aggregation

Genes (45):
ADM, ATE1, CCN5, CD55, CDKN2A, CRISPLD2, CXCL10, DKK2, EGR1, ERRFI1, FABP3, FNTB, GJA5, HDAC11, ID1, ID3, IGFBP2, IGFBP3, IL12B, IL6, IRF7, JUNB, LCN2, LGALS3BP, LIMS1,
LY6E, MGP, MSTN, MX2, NQO1, OAS1, OLR1, PARP9, PF4, PLPP3, PSMB9, PTGS1, RBP1, RGS3, RSAD2, SERPINB1, SLC16A3, SOD2, TIMP3, TNFRSF11B

Set: 16195407-Table2
Study: PMID:16195407
Link: http://genesigdb.org/genesigdb/signaturedetail.jsp?signatureId=16195407-Table2
